Organism: Homo sapiens
Source: miEAA, miRWalk GO mature

microRNAs (3):
hsa-miR-155-5p, hsa-miR-193b-3p, hsa-miR-98-5p

microRNA set: GO0071395 cellular response to jasmonic acid stimulus
